Transcription factor: MTERF4 (mitochondrial transcription termination factor 4)
Species: Homo sapiens
Database: ChEA3 tissue library, ovary
Content: genes co-expressed with the factor in samples of this tissue

Co-expressed genes (300):
TLK2, AC109486.1, LTBP2, SLC25A38, METTL3, STK11, PPTC7, EIF3K, WASH6P, OAZ1, CTD-2574D22.6, RAB35, TRPM2, NDUFB4, PRORY, RP11-384K6.6, LASP1NB, VEGFA, MX2, PARP3, UGT2A1, CTC-281F24.3, RP11-1023L17.2, CTD-2583A14.10, MTMR12,
SF3A3P1, DIAPH2, SMARCB1, PYCARD, AARS2, TIMM29, SNED1, NOTCH4, AURKB, METTL22, WNT2B, SMIM29, MARCHF2, ADRB3, ANO9, SLC39A6, CD52, COMP, GTF2IP13, RABEP2, SART1, ARHGEF10L, EFHD2, RP11-872D17.8, CLN8,
STAG3L3, MN1, RP11-514P8.6, RBM5, RCN3, GGTLC2, FN3K, AC073610.5, HSPB1, NUTM2B, CLIP2, ACVRL1, CDK5RAP2, ERG, FAM185A, EXOC3L4, SP2, SCUBE2, C22orf39, PLIN5, CCT6A, ACCS, RPL29P7, PDLIM3, SS18L1,
COLEC12, DOK6, R3HDM2, MAPK11, SHANK3, CARD11, DGKA, CDK10, ACP5, MARCHF3, BCL6, SF1, AP000349.1, AP000349.2, SEPTIN3, HSPA1B, NAV1, DPT, TRPV4, MYCBPAP, ACAP1, C10orf53, ARHGEF9, PHLDB1, MANSC1,
PRSS48, MAPK10, ABCA2, REDIC1, NOD1, TOM1, GPAA1P2, MBTD1, PHF2, HSPA7, ABR, CLK2, SYS1-DBNDD2, SCGB2B2, SH3GL1P3, ACSF3, SYTL1, OSBPL7, PLA2G7, PLA2G4C, NOL4L, PRKG1, DZIP1L, MYBBP1A, CDK5,
ZNF469, CC2D1B, ZC3H4, IFFO1, CACNG8, B4GALT7, SNX25, PRDM11, GUSBP3, IL10RA, KCNK10, RP11-646I6.3, PDLIM2, ABC13-47488600E17.1, PLXDC1, TRAPPC9, DCAF5, IBA57, CCR4, COL28A1, SYT7, STAC3, LEMD2, CACNA1B, ZMYND8,
HMCN2, TAC4, HRNR, IL18BP, ALS2CL, HLA-H, SLC37A2, GOLGA6L17P, TRIOBP, IQSEC1, ZBTB9, ADAMTS14, TAOK3, PLD4, UTP3, WTIP, TLK2P1, LGMNP1, ARL11, ITGA11, KDM2B, TNRC18P1, FAM180B, ZNF589, SPATA20,
SPDYE2B, SLC16A13, AC027682.1, MLYCD, FNDC1, CNN2P7, RP11-347H15.2, DNASE1, ATXN7L1, NCKAP1L, XYLT1, MECP2, KMT2D, KCNN2, RP11-949J7.8, AC245100.1, RPL29P14, ARHGEF15, ZNF750, SETD1B, PCDHGB8P, USE1, DNM1P47, VSTM2A, ATG7,
SYNE3, KLHDC4, CATSPERH, SDHAP1, DNAJC5, FBXW7, RP11-214O14.1, ADGRB1, NEURL4, DSC2, RP11-432M8.3, CTC-559E9.9, WT1, FOXP3, CYP4V2, AP2A1, HTRA3, RSPO3, DHX38, CD163, CDH8, RBM47, CYP4F11, SGSM3, TNK2,
TBC1D22A, TSPAN9, COPZ2, NAB2, IFT43, FBXO46, AP000347.2, RAB24, PHF1, OLFML2B, ITPR3, ARHGEF1, CR1, FRMD4A, NRP1, ZNF622, EML3, SBNO2, MRNIP, FLCN, LILRB4, CYB561D1, FES, DLL4, DNAH1,
TTC7B, TEX55, KDM2A, RP11-382B18.3, CYLC2, DOCK6, AEBP1, FBRS, NCBP2AS2, NOVA2, IGHMBP2, RPL5P24, ANGPTL2, TMC5, CD8B, SIGLEC8, CPPED1, IGKV3D-31, INPP4A, CD244, NR3C2, LRP5L, DROSHA, MMEL1, GABRE,
BRD1, BCR, SOX18, ACACB, TRIM24, ZNF335, OLR1, RP11-486B10.4, MARK3, ANKRD13D, TUT7, RRP7BP, IKBKGP1, PRMT2IP, GIMAP6, SPATS2, ANKRD11, TRIM41, METTL13, KCNAB1, AC079753.4, ADGRA2, HHIPL1, RP11-321E2.8, CTD-2522E6.4
